NEURODEVELOPMENTAL DISORDER WITH SPASTICITY, CATARACTS, AND CEREBELLAR HYPOPLASIA
Rattus norvegicus, Rat Genome Database disease ontology annotations

This disease is an autosomal recessive disorder characterized by global developmental delay with variably impaired intellectual development. Common features include axial hypotonia, peripheral spasticity, dystonia, cataracts, and seizures.

Identifier: DOID:9003448
Synonyms: NEDSCAC
Parent terms: is a cerebellar hypoplasia; is a cataract; is a Neurodevelopmental Disorders; is a Muscle Spasticity
Evidence codes: ISO sequence orthology

Genes annotated directly (1):
- Med27 (mediator complex subunit 27): ISO from OMIM; ISO from ClinVar PMID:25741868
